Organism: Caenorhabditis elegans
Source: TransmiR v3, ChIP-seq

Level 1: binding at a predicted promoter (1):
- cel-mir-249

Transcription factor: aly-2 (Chromatin target of PRMT1 protein C-terminal domain-containing protein)
